endothelial cell differentiation
Homo sapiens, Harmonizome dataset GO Biological Process Annotations 2023

The process in which a mesodermal, bone marrow or neural crest cell acquires specialized features of an endothelial cell, a thin flattened cell. A layer of such cells lines the inside surfaces of body cavities, blood vessels, and lymph vessels, making up the endothelium. (Gene Ontology, GO_0045446)

Link: http://amigo.geneontology.org/amigo/term/GO_0045446
Set type: biological process
Association: gene-biological process associations from curated gene annotations
Measurement: association by literature curation

Genes (14):
ACVR2B ACVRL1 BMPR2 EDF1 FSTL1 JAG1 KDM6B KDR MESP1 PROX1 SCUBE1 SETSIP SOX18 TIE1
